Organism: Saccharomyces cerevisiae S288C
Source: Gene Ontology annotations
Aspect: molecular function
Evidence codes: IDA direct assay

Genes annotated directly (1):
- ESC2 (Esc2p): enables, IDA (part of positive regulation of protein sumoylation) PMID:33446573

GO term: SUMO ligase regulator activity
Binds to and modulates the activity of a SUMO ligase.
Identifier: GO:0180016
Parent terms: is a ligase regulator activity
